# intermedia

Organism: Homo sapiens
Source: Harmonizome dataset GeneRIF Biological Term Annotations
Set type: biological term
Association: gene-biological term associations from literature-supported statements describing functions of genes
Measurement: association by literature curation

Genes (22):
- GDF15 (growth differentiation factor 15)
- IFNG (interferon gamma)
- COL1A1 (collagen type I alpha 1 chain)
- HBG1 (hemoglobin subunit gamma 1)
- MYB (MYB proto-oncogene, transcription factor)
- MMP1 (matrix metallopeptidase 1)
- HBA2 (hemoglobin subunit alpha 2)
- HBG2 (hemoglobin subunit gamma 2)
- HBS1L (HBS1 like translational GTPase)
- PLAT (plasminogen activator, tissue type)
- BCL11A (BCL11 transcription factor A)
- HBA1 (hemoglobin subunit alpha 1)
- TNF (tumor necrosis factor)
- NGFR (nerve growth factor receptor)
- SERPINB2 (serpin family B member 2)
- HBB (hemoglobin subunit beta)
- SLC40A1 (solute carrier family 40 member 1)
- TFRC (transferrin receptor)
- JAK2 (Janus kinase 2)
- HFE (homeostatic iron regulator)
- HAMP (hepcidin antimicrobial peptide)
- MMP8 (matrix metallopeptidase 8)
